Organism: Homo sapiens
Source: ChEA3 tissue library, pancreas
Content: genes co-expressed with the factor in samples of this tissue

Co-expressed genes (300):
ZNF670, XRCC4, ZNF613, ZNF286A, LRRC40, RARS2, ZNF184, NOL11, CAPZA1, GTF2E1, HNRNPLL, SUV39H2, NUP54, ZNF235, C3orf38, STMN1, CPSF3, CCDC43, NFYB, RBM45, SMYD2, DCPH1, C18orf54, DCP2, AASDHPPT,
STK26, PPWD1, ERCC8, OXNAD1, RP1-27O5.3, STRADB, ILF2, KPNA2, BLOC1S5, AL022067.1, NFXL1, C4orf46, VRK1, CHD1L, RNF34, CAVIN4, SNRNP40, MSANTD3-TMEFF1, ADH5, CASP3, UBA3, RARS1, SLC35G1, CDC123, FSBP,
SEPTIN7, HMGN1, MB21D2, CDC23, PARPBP, ZNF823, PACC1, COPS3, OBI1, MRM2, RAD54B, ZNF30, AMMECR1, ZWILCH, MAD2L1, TFAM, RCN2, GLO1, B3GLCT, SLC16A1, GLMN, NEDD1, ZNF222, MEMO1, CTD-3138B18.4,
ASF1A, RO60, CCNG1, PMS1, CSTF2, FANCB, DNAJA2, FANCM, ZSCAN21, CNOT8, TIMCC, PARG, GGH, SLC25A5, BARD1, TRMT61B, SET, ZNF816, IFT52, CEP19, C5orf34, MAP3K7, ZUP1, TET1, CEP70,
ATP11C, CYREN, ZNF887P, SLF1, CARNMT1, HARS2, PRPF40A, ZNF232, HAUS1, ZNF281, MOSPD1, ZKSCAN4, ZMYM1, MAT2B, SRSF7, CTSV, ZC3HC1, PRDX6, DCUN1D1, ORC3, DNA2, LIN9, HDAC8, PSMD10, ZNF625-ZNF20,
CIAPIN1, ZNF627, CDK7, RPAP3, THOC3, MRPS9, EIF4A3, CHCHD3, FAM32A, MAK16, HDAC2, TAF1A, MIS18A, CCDC138, ABCC6P1, TMEM237, FBXO5, HYCC1, G2E3, DDX20, ZNF17, TRMT11, NLN, CCNB2, PHF6,
ZNF547, EED, AMD1, KANSL2, TENT2, EOLA2, SF3A3, ZNF879, ANKRD31, KATNA1, OSBPL9, PSMA4, HSD17B11, CEP78, RPL37P15, RFC3, F2, ZNF177, MCM6, PRPSAP2, IDH1, CDCA2, RP11-15H20.8, ZNF564, BTBD10,
SIRAL1, MTF2, MRPL44, DNAJC9, PMS2P7, ACTL6A, ZNF416, CENPK, SGO1, ACAT2, SRP9, CCT6A2P, COL26A1, NEIL3, TPGS2, PLEKHA8, QRSL1, PSMC3IP, NUDCD1, NSMCE4A, PANK1, NCBP2, ABCB7, TBL1XR1, MSH2,
ZCCHC4, DIMT1, CENPQ, TAF1B, SKA2, DBF4, RFC5, RBBP4, ZNF180, ANP32E, TDP1, PPIL4, NUSAP1, CENPH, HSPA14, ZNF45, RBMX, RAE1, TXNDC9, GTF2H2B, PLA2G12B, SLBP, TRIT1, NKRF, CCDC117,
MBLAC2, FAM216A, ALG10, ZCCHC10, RIOK1, PPIL1, YARS2, LIN28B, CCDC134, ACOX2, RMI1, FASTKD3, RP11-144C15.2, SMS, GPC3, POC5, FLRT3, SIKE1, RSPRY1, VPS26A, PBDC1, RMI2, PSMD4, WDR77, SKP2,
ZNF79, RP11-500M8.7, CEP57L1, CDC25C, SNX7, CCNJ, SFXN1, KHDRBS2, ATG5, TTC27, WDR41, GIN1, NAE1, WDCP, ZNF260, CCT8, EXTL2, ZBED8L, OTX2, TMLHE, RNF138, LYPLA1, ZNF792, ORC5, ZSCAN20,
GABPA, FIG4, UMPS, POLE3, NIF3L1, SRSF3, MINDY3, ZNF614, RFC4, TUBA5P, PGRMC1, CCT4, MFSD8, AFG2B, CNEP1R1, NIFK, ACTR6, H2BC19P, CLNS1A, UBE2G1, COP1, NAP1L4, ZNF182, TRDN, NPM1

Transcription factor: ZNF443 (zinc finger protein 443)
